estrogen receptor signaling pathway
Sus scrofa, Gene Ontology annotations

A nuclear receptor-mediated signaling pathway initiated by an estrogen binding to an intracellular receptor of the nuclear receptor protein family, and ending with regulation of a downstream cellular process, e.g. transcription.

Identifier: GO:0030520
Synonyms: intracellular estrogen receptor signaling pathway; nuclear receptor-mediated estrogen signaling pathway
Parent terms: is a nuclear receptor-mediated steroid hormone signaling pathway
Aspect: biological process
Evidence codes: IBA biological aspect of ancestor; IEA electronic annotation

Genes annotated directly (4):
- SAFB (scaffold attachment factor B): involved in, IBA
- GPER1 (G protein-coupled estrogen receptor 1): involved in, IBA
- ESR1 (estrogen receptor 1): involved in, IBA; IEA
- ESR2 (estrogen receptor 2): involved in, IEA; IBA

Genes annotated directly: involved in, IEA (5):
NCOA1, PADI2, TRIP4, PPARGC1B, POU4F2
